BIOCARTA_TALL1_PATHWAY
Rattus norvegicus, MSigDB C2, Enrichment Map gene sets

Note: members projected from human orthologs

Genes (14):
Chuk, Map3k14, Mapk14, Mapk8, Nfkb1, Rela, Tnfrsf13c, Tnfrsf17, Tnfsf12, Tnfsf13, Tnfsf13b, Traf2, Traf3, Traf6
